Organism: Caenorhabditis elegans
Source: Gene Ontology annotations
Aspect: molecular function
Evidence codes: IDA direct assay

Genes annotated directly (1):
- plc-1 (1-phosphatidylinositol 4,5-bisphosphate phosphodiesterase epsilon-1;Phosphoinositide phospholipase C): enables, IDA (has input let-60) PMID:9497345

GO term: GTPase inhibitor activity
Stops, prevents or reduces the activity of any enzyme that catalyzes the hydrolysis of GTP to GDP and orthophosphate.
Identifier: GO:0005095
Parent terms: is a enzyme inhibitor activity; is a GTPase regulator activity
